RNA cap binding (GO:0000339)
Caenorhabditis elegans, WormEnrichr library GO Molecular Function AutoRIF

Set type: genes linked to the term through PubMed papers that mention both

Genes (32):
- ain-1 (ALG-1 INteracting protein)
- ain-2 (ALG-1)
- alg-1 (Protein argonaute-1)
- alg-2 (Protein argonaute-1)
- cgh-1 (ATP-dependent RNA helicase cgh-1)
- daf-12 (Nuclear hormone receptor HR3;Nuclear hormone receptor family member daf-12)
- dcap-1 (mRNA-decapping enzyme 1)
- egl-15 (Myoblast growth factor receptor egl-15;receptor protein-tyrosine kinase)
- emb-4 (AAA_12 domain-containing protein;DNA2/NAM7 helicase-like C-terminal domain-containing protein;Intron-binding protein aquarius)
- fem-3 (Sex-determination protein fem-3)
- glh-1 (ATP-dependent RNA helicase glh-1)
- glh-2 (ATP-dependent RNA helicase glh-2)
- glh-3 (ATP-dependent RNA helicase glh-3)
- glh-4 (ATP-dependent RNA helicase glh-4)
- gsp-3 (Serine/threonine-protein phosphatase PP1-gamma)
- hrde-1 (Argonaute protein hrde-1)
- ife-1 (Eukaryotic translation initiation factor 4E-1;eIF-4F 25 kDa subunit)
- ife-2 (Eukaryotic translation initiation factor 4E-2)
- ife-3 (Eukaryotic translation initiation factor 4E-3)
- ife-4 (Eukaryotic translation initiation factor 4E-4)
- ife-5 (Eukaryotic translation initiation factor 4E-5)
- ifg-1 (MIF4G domain-containing protein)
- kin-29 (Serine/threonine-protein kinase kin-29)
- let-363 (Target of rapamycin homolog)
- lin-42 (PAS domain-containing protein;Period protein homolog lin-42)
- ncbp-1 (Nuclear cap-binding protein subunit 1)
- ncbp-2 (Nuclear cap-binding protein subunit 2)
- patr-1 (Protein PAT1 homolog 1)
- pgl-1 (Guanyl-specific ribonuclease pgl-1)
- puf-8 (PUM-HD domain-containing protein)
- skn-1 (BZIP domain-containing protein;Protein skinhead-1)
- tcer-1 (Transcription elongation regulator 1;WW domain-containing protein)
